IL-17Ralpha T cell:Peripheral Blood
Homo sapiens, Enrichr library CellMarker Augmented 2021

Set type: marker genes of a cell type
Resource: http://biocc.hrbmu.edu.cn/CellMarker/

Genes (100):
- CD2 (CD2 molecule)
- CD247 (CD247 molecule)
- CD28 (CD28 molecule)
- CD3D (CD3 delta subunit of T-cell receptor complex)
- CD3E (CD3 epsilon subunit of T-cell receptor complex)
- CD3G (CD3 gamma subunit of T-cell receptor complex)
- CD40LG (CD40 ligand)
- CD48 (CD48 molecule)
- CD5 (CD5 molecule)
- CD52 (CD52 molecule)
- CD6 (CD6 molecule)
- CD8B (CD8 subunit beta)
- CD96 (CD96 molecule)
- CST7 (cystatin F)
- CTLA4 (cytotoxic T-lymphocyte associated protein 4)
- CTSW (cathepsin W)
- FASLG (Fas ligand)
- GBP5 (guanylate binding protein 5)
- GIMAP1 (GTPase, IMAP family member 1)
- GIMAP5 (GTPase, IMAP family member 5)
- GIMAP7 (GTPase, IMAP family member 7)
- GNLY (granulysin)
- GPR171 (G protein-coupled receptor 171)
- GPR174 (G protein-coupled receptor 174)
- GRAP2 (GRB2 related adaptor protein 2)
- GZMA (granzyme A)
- GZMB (granzyme B)
- GZMH (granzyme H)
- GZMK (granzyme K)
- GZMM (granzyme M)
- ICOS (inducible T cell costimulator)
- IL18RAP (interleukin 18 receptor accessory protein)
- IL2RG (interleukin 2 receptor subunit gamma)
- IL7R (interleukin 7 receptor)
- ITK (IL2 inducible T cell kinase)
- JAML (junction adhesion molecule like)
- KLRB1 (killer cell lectin like receptor B1)
- LAT (linker for activation of T cells)
- LCK (LCK proto-oncogene, Src family tyrosine kinase)
- LTB (lymphotoxin beta)
- NKG7 (natural killer cell granule protein 7)
- P2RY10 (P2Y receptor family member 10)
- PRF1 (perforin 1)
- PTPRC (protein tyrosine phosphatase receptor type C)
- PYHIN1 (pyrin and HIN domain family member 1)
- SCML4 (Scm polycomb group protein like 4)
- SH2D1A (SH2 domain containing 1A)
- SIRPG (signal regulatory protein gamma)
- SLAMF1 (signaling lymphocytic activation molecule family member 1)
- SLAMF6 (SLAM family member 6)
- TBX21 (T-box transcription factor 21)
- THEMIS (thymocyte selection associated)
- TIGIT (T cell immunoreceptor with Ig and ITIM domains)
- TNFSF8 (TNF superfamily member 8)
- TRAC (T cell receptor alpha constant)
- TRAF3IP3 (TRAF3 interacting protein 3)
- TRAT1 (T cell receptor associated transmembrane adaptor 1)
- TRAV12-1 (T cell receptor alpha variable 12-1)
- TRAV12-2 (T cell receptor alpha variable 12-2)
- TRAV12-3 (T cell receptor alpha variable 12-3)
- TRAV13-1 (T cell receptor alpha variable 13-1)
- TRAV13-2 (T cell receptor alpha variable 13-2)
- TRAV14DV4 (T cell receptor alpha variable 14/delta variable 4)
- TRAV17 (T cell receptor alpha variable 17)
- TRAV19 (T cell receptor alpha variable 19)
- TRAV21 (T cell receptor alpha variable 21)
- TRAV26-1 (T cell receptor alpha variable 26-1)
- TRAV29DV5 (T cell receptor alpha variable 29/delta variable 5)
- TRAV4 (T cell receptor alpha variable 4)
- TRAV8-2 (T cell receptor alpha variable 8-2)
- TRAV8-3 (T cell receptor alpha variable 8-3)
- TRAV8-4 (T cell receptor alpha variable 8-4)
- TRAV8-6 (T cell receptor alpha variable 8-6)
- TRAV9-2 (T cell receptor alpha variable 9-2)
- TRBC1 (T cell receptor beta constant 1)
- TRBC2 (T cell receptor beta constant 2)
- TRBV10-3 (T cell receptor beta variable 10-3)
- TRBV18 (T cell receptor beta variable 18)
- TRBV19 (T cell receptor beta variable 19)
- TRBV2 (T cell receptor beta variable 2)
- TRBV20-1 (T cell receptor beta variable 20-1)
- TRBV27 (T cell receptor beta variable 27)
- TRBV29-1 (T cell receptor beta variable 29-1)
- TRBV3-1 (T cell receptor beta variable 3-1)
- TRBV4-1 (T cell receptor beta variable 4-1)
- TRBV5-1 (T cell receptor beta variable 5-1)
- TRBV5-4 (T cell receptor beta variable 5-4)
- TRBV5-6 (T cell receptor beta variable 5-6)
- TRBV6-1 (T cell receptor beta variable 6-1)
- TRBV6-2 (T cell receptor beta variable 6-2)
- TRBV6-5 (T cell receptor beta variable 6-5)
- TRBV7-2 (T cell receptor beta variable 7-2)
- TRBV7-8 (T cell receptor beta variable 7-8)
- TRBV7-9 (T cell receptor beta variable 7-9)
- TRBV9 (T cell receptor beta variable 9)
- TRGC2 (T cell receptor gamma constant 2)
- TRGV10 (T cell receptor gamma variable 10 (non-functional))
- UBASH3A (ubiquitin associated and SH3 domain containing A)
- ZAP70 (zeta chain of T cell receptor associated protein kinase 70)
- ZNF831 (zinc finger protein 831)
